Organism: Homo sapiens
Source: DisGeNET, all sources
Class: Disease or Syndrome

Score 0.3 or more (23):
- BDKRB1 (bradykinin receptor B1)
- BDKRB2 (bradykinin receptor B2)
- CNR1 (cannabinoid receptor 1)
- GRM1 (glutamate metabotropic receptor 1)
- GRM2 (glutamate metabotropic receptor 2)
- GRM3 (glutamate metabotropic receptor 3)
- GRM4 (glutamate metabotropic receptor 4)
- GRM5 (glutamate metabotropic receptor 5)
- KCNC4 (potassium voltage-gated channel subfamily C member 4)
- KDR (kinase insert domain receptor)
- MT-CO3 (mitochondrially encoded cytochrome c oxidase III)
- NPY (neuropeptide Y)
- NPY2R (neuropeptide Y receptor Y2)
- P2RX4 (purinergic receptor P2X 4)
- P2RX7 (purinergic receptor P2X 7)
- SLC1A1 (solute carrier family 1 member 1)
- SLC12A2 (solute carrier family 12 member 2)
- TEK (TEK receptor tyrosine kinase)
- VDR (vitamin D receptor)
- VEGFA (vascular endothelial growth factor A)
- TRPV1 (transient receptor potential cation channel subfamily V member 1)
- SLIT2 (slit guidance ligand 2)
- SLC12A5 (solute carrier family 12 member 5)

Disease: Epilepsy, Benign Psychomotor, Childhood
UMLS: C0393672
